Organism: Homo sapiens
Source: Harmonizome dataset GeneRIF Biological Term Annotations
Set type: biological term
Association: gene-biological term associations from literature-supported statements describing functions of genes
Measurement: association by literature curation

Genes (118):
ABCA12 ABCA3 ABCB1 ACE2 ADSL AGER ALK AP3B1 APOC1 APP ATP5F1A BCL2 BOLA3 BRAF BSCL2 CASP3 CASQ2 CCL2 CD14 CD163 CD27 CD36 CD46 CFTR CHI3L1
CLCN7 COQ2 COX15 CRP CSF3R CST3 CXCL8 CYP2B6 CYP2D6 DICER1 DPYD DSG1 DSG3 F13A1 F2 F3 F5 F7 FHL1 GBA1 GSN HFE HJV IFNG IGF1
IGFBP1 IL10 IL12RB1 IL15RA IL18 IL1B IL6 ITK JAK2 JAK3 KCNE2 KCNH2 KDR KIR2DS1 KIR2DS3 KIT LIPA LTF MBL2 MECOM MFN2 MMP2 MRPS22 MT-TS1 MTDH
MYC NDUFAF3 NDUFAF4 NFKB1 NFU1 NPPB PARP1 POLG PPP1R3D PRKAG2 PRNP PROC PROCR PROS1 PSAP PSCA PTGS2 RBCK1 RYR2 SCN5A SCO2 SERPINB5 SFTPB SIRT3 SLC1A2
SLC4A1 SMARCAL1 SOST TARDBP TARS2 TK2 TNF TNFRSF1A TNNC1 TNNI3 TPMT TPP1 TTN TTR TYMP UNC13D VEGFA VWF

Gene set: fatal
